Gene list: Philadelphia Chromosome
Species: Homo sapiens
Database: Harmonizome dataset HuGE Navigator Gene-Phenotype Associations
Set type: phenotype
Association: gene-phenotype associations by automated GWAS curation
Measurement: genetic association by text-mining

Genes (13):
- HLA-DQB1 (major histocompatibility complex, class II, DQ beta 1)
- F2 (coagulation factor II, thrombin)
- TET2 (tet methylcytosine dioxygenase 2)
- BAK1 (BCL2 antagonist/killer 1)
- JAK1 (Janus kinase 1)
- JAK2 (Janus kinase 2)
- F5 (coagulation factor V)
- IKZF1 (IKAROS family zinc finger 1)
- MPL (MPL proto-oncogene, thrombopoietin receptor)
- ASXL1 (ASXL transcriptional regulator 1)
- HLA-DRB1 (major histocompatibility complex, class II, DR beta 1)
- EZH2 (enhancer of zeste 2 polycomb repressive complex 2 subunit)
- HLA-DQA1 (major histocompatibility complex, class II, DQ alpha 1)
